5S class rRNA transcription by RNA polymerase III
Rattus norvegicus, Gene Ontology annotations

The synthesis of 5S ribosomal RNA (rRNA), or an equivalent rRNA, from a DNA template by RNA polymerase III (Pol III), originating at a type 1 RNA polymerase III promoter.

Identifier: GO:0042791
Synonyms: 5S rRNA transcription
Parent terms: is a transcription by RNA polymerase III; is a rRNA transcription
Aspect: biological process
Evidence codes: IBA biological aspect of ancestor

Genes annotated directly (2):
- Gtf3c1 (general transcription factor IIIC subunit 1): involved in, IBA
- Gtf3c2 (general transcription factor IIIC subunit 2): involved in, IBA
